# hsa-miR-30b-3p (part 1 of 2)

Organism: Homo sapiens
Source: DIANA-TarBase v9

Targets supported by HITS-CLIP (3204):
KIAA0040, TBC1D2B, NSG1, ZHX3, ACTR3B, RETREG3, CRYBG3, HHAT, LZTS3, XRCC5, RBM27, ZNF571, ALG8, PCDHGA10, HSPBP1, MSANTD4, LGI1, MTMR6, DOP1B, CREB1, LMF2, COMMD4, SFRP1, MYH14, SOCS4,
KHDC4, COG2, FAIM2, NIPSNAP2, SNX27, ACOT7, ENSG00000289517, MAEA, ZNF641, NCAPH, GLT8D1, AP5B1, HEATR5B, ABCA12, ASPHD1, SREBF1, SLC35B1, TGIF1, EPAS1, IMPG2, ZNF865, FOXM1, H2AX, APPL2, CHD2,
MYL12A, RPL5, ENSG00000286235, CACNA1D, PEAK1, C5orf24, ATG2A, MSH6, SPIRE1, SECISBP2L, NCR3LG1, FAM168A, BSN, STX17, TSC22D2, KCNC2, COX15, COQ10B, USP9X, CNST, AMBRA1, NRXN1, R3HDM1, USP6NL, BLTP3B,
GNAQ, PRUNE2, SLC22A17, SPEN, ATP8A1, SF3A1, PELI2, C1orf198, TCOF1, HECW2, HSPA4, EGFR, ALKBH6, OCRL, COL4A2, APOE, PARP12, KDM6B, RIMKLA, FOXP1, GAA, BORCS5, PHF20, TSPYL2, GNB1,
DOCK4, SORCS2, SCRIB, PI15, PSMD3, PHF12, VPS37C, TMEM63B, BCR, HAX1, NELFCD, FOSL2, VGF, HIPK1, ELOF1, AP3D1, ZMYM4, SLC35F5, SNRNP200, PIK3CB, CNOT11, MRPL13, NASP, HTR2A, PHF2,
SLC38A1, PRICKLE2, CSRNP3, PRKACB, NOP9, SYTL2, CLIC4, TMEM209, SLC4A1AP, HRH2, DOCK3, ADCY1, LUC7L, CIZ1, TGFBR3, ARFIP2, LAMP2, PAXIP1, CENPI, FLOT1, HNRNPUL2, PTPRN2, ZDHHC22, TTLL7, NID2,
MTCH1, CNOT2, VCAN, GTF2I, KAT6B, FLNB, OPCML, PIK3CA, ENSG00000267168, RFX3, MICAL3, WDR36, PPIB, TMPPE, MYO10, NAA15, TOGARAM1, ENSG00000282034, HELQ, AAR2, SUPV3L1, UQCR11, PCDHGA6, SECISBP2, DHX9,
SCAF11, WTAP, XRCC1, MDH2, STXBP1, MEGF8, MGAT2, UBTF, CUEDC2, CHD7, BLTP2, SPTBN2, ENSG00000283765, SYNPO2, NCOR1, VPS18, MAZ, SH3GLB2, MBTD1, FIBP, FBXL18, MTARC2, EEIG1, DENND5A, ZNF845,
VIPAS39, ADAP1, PTPN3, MT-ND5, TBCCD1, ENSG00000290318, MAPK8, CAB39, CD44, SMDT1, SART3, RRAGC, ENSG00000249967, AKAP1, ADGRE1, NOTCH2, ENSG00000262526, ZNF532, RGL2, NMT2, IKZF3, PLXNB2, USP33, FBXO45, TBP,
SLC1A2, CSPP1, PLPPR2, MAML3, MAGI1, NCOA6, KCNQ5, B3GALT9, ANKRD34A, USP36, ARHGEF12, VPS35, ANXA11, LRRN1, CTNND2, PTPN13, PAK2, RAP2B, SEMA4C, RPS6KB1, NUP214, EIF3A, MPDZ, CEP104, THAP2,
MCM7, PDE8A, SUPT6H, GNS, LTBP1, MED24, GNG13, AKAP6, DGUOK, DDX6, LRBA, PCDHA13, CTSO, SLX9, CSDE1, MB21D2, SNX33, GINM1, COPS2, C9orf50, CENPQ, AMER2, PCDHGA8, ARNT2, WDFY1,
MAPT, TMEM143, PIK3R3, CCNJ, BMS1, CDK5R1, RAB3IP, CASKIN2, MGAT5, PDXP, RGS4, DHX35, USP34, RAB5A, PARVG, DDHD1, NAPEPLD, CCDC163, TBC1D23, SSRP1, BRSK2, CPAP, RASD1, PTPN12, ENSG00000287694,
DUSP8, GSN, SGK1, RRM1, KCTD10, NCOA3, SLC24A1, PTBP3, RIMS1, ENSG00000288725, PKP2, TTC7B, INPPL1, PSMD1, PSAT1, PRDM10, LRRC7, CCDC47, USP25, UQCRH, ANKRD11, PHLPP1, SIAE, SRSF9, TTLL5,
HPCAL1, MMGT1, DNAAF9, VLDLR, DEGS2, STK38, GTF3C5, LIN7C, R3HDM2, KLF4, BOC, MACROH2A1, COL12A1, PTPN1, GPSM2, PGGT1B, TNRC18, WIPF2, WDR73, RITA1, RNF125, SRGAP3, PRNP, PCLO, LSAMP,
KLF9, OGFRL1, TESPA1, UBE2H, PHAX, CSNK1A1, CPEB1, HEATR1, CHDH, ACER3, NTPCR, ZC3H18, GPATCH3, ENSG00000111780, GDA, TAF6, ESRP2, FAAH, TLL1, SHANK3, ACTA1, MYEF2, TMEM87B, SP1, CHPF,
CASC3, FAM217B, RYBP, VAV3, NCOA7, SEC23B, AP5M1, PSMD6, DUS1L, CALCOCO2, SUN2, INPP4B, BCL11A, ITPK1, NUFIP2, GUCY1A1, KIF13A, ELP2, ABCC1, TNNT2, G6PD, SAR1A, SIK1, SRF, BRCA1,
KLHL29, GJA4, GPCPD1, TOP1, GAS7, SNED1, OSMR, SLC16A14, SH3PXD2A, MAP7D2, SMU1, CDKN1C, WDR37, TYMS, ZBTB5, SUZ12, SLC7A6, OGA, CSDC2, HM13, SLC1A5, ZNF891, FOXN3, DCUN1D3, CACNB1,
EIF3M, CBX5, PSMD4, BCL2L13, SYNM, PRMT5, SBDS, NOP56, WWP2, USP8, ANKRD12, HSP90B1, SERTAD1, EHBP1, ZNF587, PUM1, RET, AUTS2, PODXL2, CLIC1, RSF1, JMJD6, CAMK4, DAP3, RAF1,
KIF5A, CNPY2, IREB2, KLHL27, HEYL, HNRNPA0, SORBS1, MAP1LC3B2, TAGLN3, PPDPF, TRAPPC1, ZNF827, EBF1, ATP1A4, LARS2, SLC25A15, ZNF280C, ART3, KLC2, NCKAP5, TSPOAP1, EEF1D, EPB41L2, POLR3A, ROCK1,
TRA2B, UBE2B, TRPS1, ZNF154, PCDH7, NBEAL1, MAP2K4, ANKRD27, FSD1L, MYL6, WDR17, USP7, CEBPG, CENPF, ATG9A, CDKN2AIP, GRIA3, CSTF2, MED28, AFG2A, PWWP2A, SEC24D, PRDX6, ZYX, EPHA7,
EEFSEC, UNC79, FAT1, SERPINH1, POP7, ABCB4, PLXNA4, THRB, CCNB1IP1, MYB, EIF4ENIF1, PUF60, MPV17, THRAP3, AIF1L, PCNX2, RAB7A, COQ9, FXR2, ADGRB2, TCF7, LRPPRC, EVL, RBBP6, RPS27A,
PCDHGB3, PLEKHM1, PITPNA, CRLS1, PRMT1, GAD1, ZDHHC14, GPM6A, DYNLL2, ARHGEF18, ACO1, CDH3, BAHD1, ZNF8, KLHL23, MAG, SLC7A1, ZSCAN22, TRIB1, ATP9A, EMC7, ULK2, SNAP29, FBLN2, GLYR1,
NUDT11, ENSG00000285827, SIK2, KAT7, IGSF9B, UBXN7, DISP1, PACS1, NMRK1, B4GALNT4, NDRG4, FLRT2, AAK1, AGGF1, DCDC2, ATOSB, TBX2, TRAPPC12, ARL6IP5, SCG2, PRKAA1, SDR42E1, OPALIN, YEATS2, MYO5C,
NCBP1, POGZ, RHOBTB3, RBBP7, OPA3, ELL, C1QTNF3-AMACR, ZMYND8, KIAA1549, JAZF1, BAG6, DSCAML1, PDK3, DIABLO, ZNF24, ABR, NEFM, DGKI, KCNQ3, MPRIP, INPP5D, CA2, HSPB1, XRN1, DNASE1L1,
SYNJ1, TMX2-CTNND1, UBE4B, POLRMT, SLIT1, WDR75, LRRC61, COX7B, ACE, SACS, TUT4, RTKN, SUPT20H, MVB12B, SORBS3, CACNG8, C3, USP47, LRRC73, DDX24, EIF4E2, ZNF774, NBR1, SIPA1L2, ADAM11,
TBCB, PDS5B, HIPK2, ELOVL4, RMND5B, SLC25A20, SMURF2, CHGA, CACNA1I, TUBG1, SMAD3, TMOD2, SYT7, TJP1, CD164, VAPA, KCNAB3, COL27A1, ERMN, SLC25A6, STUM, MT1E, SRRM4, AHCY, IMP3,
HMGXB3, MAP3K14, SEMA5B, VTI1B, NR3C2, CTNND1, SLC9A7, PPP1R9A, RUVBL1, RAVER2, GLS, DICER1, SLC31A1, IDE, INTS14, WASHC4, GALK2, ATP5MG, SLC24A2, PXK, RGS14, CCNY, NBPF12, HDAC1, SLC2A13,
PDIA3, KIAA0319, BBS10, DMD, MBOAT1, AARS2, KIF16B, STK4, MANF, BMI1, SPARC, KLHL1, ELP1, TMCC1, GORASP2, MAN2A1, DDR2, PIK3IP1, SIRAL1, PIGT, EHBP1L1, NEGR1, SNX17, HS6ST2, BNIP3,
PCDHGA3, SLC2A1, CENPP, CAMKV, BLOC1S5-TXNDC5, EML4, PLAA, NUP107, CAMK2A, NIPA2, HCFC1, PCDHA9, ZCCHC3, NECAB1, MNAT1, CNR1, KMT5A, ZNF207, USP16, SP110, ENTPD4, SMAD2, FASTKD4, DLG5, ZNF638,
KIF1B, AARS1, USP32, ZNF695, ARAP2, GPI, RBM15B, PPP1R8, ZC3H4, DUSP16, POMT2, ZDHHC2, ENSG00000173867, TXNDC15, EXD2, SCAF4, HNRNPAB, ACAT1, ACTN4, PURA, VSTM2A, SON, HPCA, ZNF667, PCNT,
DST, IPO5, EP400, ZFAND5, PIGW, E2F2, ABCB10, GATA6, HDHD5, SEL1L, RBM18, FBXL4, SIPA1L1, CADM2, DNAJB9, CSNK2A1, SFMBT1, PTGES3, POLD4, STARD4, FGFR1OP2, ZNF768, PIKFYVE, BAZ1A, CNOT8,
JMJD4, CPEB4, ZNF562, SEC23A, TULP4, NCOR2, MACF1, GON4L, NSMCE2, VPS41, TRIM8, CDYL2, YRDC, MAP1B, SLC50A1, CALN1, SELENOM, DYNC2H1, NOL4L, GOLGA5, FNIP2, PTCHD4, EIF2AK3, CCDC177, GLE1,
GOLGB1, PTP4A2, TOX2, NUP155, ABCA3, JAKMIP2, PCDHGA11, ABI2, RTF1, BEND6, RANBP2, C6orf120, LRCH1, NUMB, RMDN3, OBSL1, VAPB, DEPDC1B, PCDHGA7, NT5DC2, ALDH6A1, ANKHD1, SPATA20, MYLK, BPTF,
PPT2-EGFL8, LARP4B, TAOK3, MPPE1, VDAC1, JPT2, TAPT1, FGF1, ECPAS, ENSG00000285589, CLIP1, CACNG4, MYH10, CANX, SH3BP5, ATXN2, GOLGA3, TMEM44, PRR5-ARHGAP8, LIPA, CEMIP2, THSD4, TENT2, UBA2, AGRN,
GIGYF2, ATRX, CUL3, CAPN2, PGAM5, ITGA6, NUDT4, APLN, WASF1, CDC42BPB, ENSG00000260836, KCTD7, ATMIN, WDR3, DMXL2, ATP2B4, TTC17, TECTB, OTUD1, GAK, NIPAL3, ARHGEF11, TMEM47, FAM199X, CRY2,
SLC33A1, FAM222B, NOLC1, EXTL3, NAPB, MAGED2, SBNO1, NUP188, NT5DC1, ENSG00000256500, RIMS2, CLCN6, EPB41L3, FAM91A1, TMEM145, SUV39H2, COPS3, SH2B1, SFXN3, POU2F1, HERPUD1, CLCN3, PCDHGA2, GTPBP2, TSPAN15,
UNC5A, IQGAP1, PIP5K1A, PSMD8, TANC2, ARHGAP35, HDAC3, PIBF1, STRBP, PREP, LRP1B, MARCHF6, EIF4G3, ADGRV1, UBE2K, DDAH2, GRM5, PYGO2, COL1A1, SLC27A2, MARCHF10, HMCES, ZNF441, TMEM121, CHD6,
NNT, MAGED1, DKK3, NELL2, PRPF3, DNM1, MRPS11, EMC1, CIT, CD2BP2, CHSY1, TNIP1, ESR1, COLGALT1, SACK1D, INSR, SGPL1, ALOX5, ANGEL1, CXCL12, DAZAP2, GEMIN7, TRAPPC2L, CADM3, AKAP8,
PPP1R13B, KIN, AQR, DIP2A, GSTCD, DENR, ANKRD50, CORO1B, EXOC2, IP6K1, TERF2IP, ENO2, TWF2, PEX1, TRPC4AP, LRP6, OTUB1, TCERG1, VPS11, ANAPC2, RANBP3L, GNA11, ATP5PD, DELE1, MYBL2,
AMACR, GPR6, RHOBTB2, CHRNB2, CNTNAP2, C2CD5, TECPR2, NSMF, KIF5B, SZT2, TAGLN, MLEC, LRRC41, PARD3, SEPHS2, IKZF4, NAV1, KMT2B, IGF2R, CEP162, MAPK6, TOP1MT, C21orf91, CDC27, NADSYN1,
EGFL8, FRYL, AKAP12, ABCD2, MLH3, PUS7L, MAP3K5, KPNA1, HDAC6, LRP1, VWF, SSBP3, SNAPC4, MMP16, BDH1, KLHDC1, STAT5B, BMPR2, FGF14, TLN2, NEK6, ATG7, TSPAN7, MAGI3, NMT1,
LAMB1, ELL2, AP1B1, ST7L, ALDH3B2, ENSG00000251184, HTRA1, ADAMTS4, CTSA, FNBP1L, F2RL1, ABCD3, COX7A2, SPRYD3, QARS1, PAK1, S100A9, ATP6V0C, ENSG00000288841, FOLR2, NMNAT2, SND1, STAU1, TP53, ADGRB1,
RIN2, BCL2L11, ST18, G3BP2, MFSD2B, CREBBP, ZNF655, CYB5R3, FAM89B, TXN, CAPZA1, HIPK3, GRPR, CAPNS1, TBCK, NAV2, HDLBP, MLLT3, DHCR24, WDR1, ARRB1, PLCXD1, SCN1A, PTPRJ, MNT,
RGMB, FYB1, HBS1L, SMARCD2, RNF19B, SREK1, GLRA2, ARHGAP21, AGO3, PPP2R2A, SORT1, FARSB, UBQLN1, LEMD3, CDH2, CD248, CFDP1, RPAP2, TSHZ1, MORN4, SLC61A1, RAN, CPNE3, KLF10, COX19,
ARHGAP20, GMEB1, SLC4A7, GHITM, SCPEP1, LMO3, ENSG00000258653, RPL28, ARNT, PCDHGB2, FOXG1, ZZEF1, CLASP2, FCHSD2, PTPRN, DNM2, PPP6R3, OXSR1, CCDC112, EIF1AD, CHP1, FZD5, TMED8, ZSWIM8, SYNJ2BP,
ENSG00000264058, HSPA12A, DNM1L, INPP5B, PCDHGB1, AP4E1, YAP1, ENSG00000249319, FGF13, ENSG00000266086, FANCM, SETX, NPAT, PPM1G, NEMP1, NKAP, CCDC124, HUWE1, RABGAP1, EHD2, ENSG00000173366, RPL19, BBS4, MARCHF5, RLIM,
TXN2, SGMS1, WDR53, CHST15, CELF2, PCDHA12, CSRNP2, SERPINE2, FEZ2, TRAFD1, LTV1, MAN2A2, MRPL46, BOD1L1, EDEM3, ZFP82, CRKL, ARPC4, STX16-NPEPL1, CDKL5, PHF21A, UBA6, GAPVD1, ATP1B3, RNF24,
NFS1, FNIP1, CPSF6, GTF3C4, ENSG00000273167, RBM14, VPS53, NFIX, TRIO, PGRMC1, UGDH, SMARCC2, PPP2R5E, PLEKHA1, PLXNA2, MARF1, GPX4, PCF11, KIF1C, CYTH4, PDK4, RTL8C, CDC50B, GFM1, EPHA4,
ATP6V0A1, TFAP2C, TIPRL, ENSG00000264813, RBM12B, TTC3, ZNF766, EEF1A2, ARAF, PRDX2, RNF13, KCNA4, CTCF, NUCKS1, ANKS1B, PHLDB1, LRRC8B, NHERF1, FOXI3, KLHL20, HIKESHI, CNBP, ZCCHC14, ERBB4, SP4,
FAM32A, UBE2N, KCNA1, DHX40, STAMBP, LMBR1, KAT2B, AGAP2, DHTKD1, CCSER2, RPS10-NUDT3, KCNT2, SACK1H, NFKBIL1, UMPS, RHOT1, CD93, ZBTB7B, PLEKHA3, SMURF1, PRKCA, RCBTB1, GKAP1, ZNF134, ENSG00000256514,
LOC128125816, PPM1H, NUDT2, CRYL1, RB1CC1, PPP1R12B, KCNK3, AKAP13, FER, PTK2B, GFOD1, RANGAP1, ABCG2, SVOP, ARHGAP6, DUSP6, ZNF770, PITPNC1, RALGDS, DNAH1, SURF1, PREPL, EXOC3, WDTC1, MAPK11,
STK38L, MAP2, PI4K2A, RBM22, LIX1L, HOMER1, DLGAP4, PATJ, MARVELD3, HELZ, ELOVL1, CDC25B, FGD1, BRICD5, TFF1, TLE4, P2RY2, CCDC171, ZNF570, ENSG00000285304, PGM3, YIPF2, B4GALT5, ENSG00000267303, PLXDC2,
PCDHA2, GDPD1, FAT3, GOT2, ENSG00000286239, ARHGAP29, PRDM4, MTA2, NIBAN1, HCN2, ATP6AP1, PRKCI, STX16, RAI1, GNAI3, UTRN, RHBDL3, RASD2, CKAP5, MYPN, MOGS, RNASEK, SLC6A11, RAI14, PTCD3,
PLEKHG5, DENND4A, FBRS, CFAP92, SIRT3, SLC12A2, NT5C2, HEATR6, RCC1, STC1, SEC61A1, SOCS7, MRPS5, CDK5R2, RICTOR, FRAT2, PLEKHG3, CASKIN1, DNMT1, E2F8, UPF2, GLG1, TPP1, ARHGAP19-SLIT1, PTP4A1,
ADAM10, MPHOSPH8, ZBTB44, SIDT2, ATXN7L3B, MYH7B, TEK, PLXNA3, AOPEP, COPG2, ARID4A, RPL27, AGPAT1, ARHGAP26, B4GALT6, HDHD3, PRUNE1, CHTF8, GPR37L1, LRRK2, ENSG00000283189, CDC25A, THBS3, N4BP2L2, ZSWIM1,
MIDEAS, PDK2, JAK1, WAPL, UBQLN2, NEK9, SLAIN2, MEF2C, BCL7A, DLG3, PGAM4, AFF4, HNRNPUL2-BSCL2, CHD5, FSBP, CHLSN, MYO15B, SRSF3, UBR3, YWHAE, FBXO34, NCKAP1, ENSG00000288684, MORF4L2, PPP4R1,
FAAP100, FGFR2, JDP2, RHNO1, DCAF12, PLPP1, MARCKSL1, TRIM28, MRPS2, DCUN1D1, NLN, C2CD3, MT-CO3, CAMSAP1, FBF1, HAPLN2, LAMA5, ATXN7, FOXO3, MAP4K3, PABPN1, ADSS2, TC2N, LHPP, TUBGCP5,
COL4A1, ADAM23, CAMK1D, GOSR1, VCP, FSTL4, KANSL1, ENSG00000285932, GPAA1, ASL, TRIB2, PRR3, UTP14C, AEBP2, TBCEL, TNRC6C, PCGF5, GARS1, TOMM6, GFRA1, RPL11, NFX1, MID2, YWHAH, CXXC4,
NDUFS1, ASTN1, PCDHA5, APMAP, ERGIC1, RO60, PUM2, YLPM1, DCUN1D5, BRI3BP, TMED1, DERPC, PTPRZ1, SYNCRIP, PRKG1, ZC2HC1A, CELF3, B4GALNT1, SLC68A1, AXIN1, NDST3, PHGDH, NEFH, H2AJ, DOP1A,
PSME4, PPP2R1B, SLC26A11, PSD3, ATRAID, GRK2, FBXO7, GRIA1, ZBED4, AXL, ANLN, PEX19, UNC80, GABPB2, NCK1, DNAH14, PWWP3B, SMG8, ZNF292, CHD1, PCDHB16, H4C5, RASGRP1, CSGALNACT2, RPS6KA5,
DHX29, ZRANB1, NDUFAB1, SNTB2, WDR11, MYO1C, KIF3C, GABRB3, ALYREF, PLAG1, PAIP2, CLSTN1, MSMO1, ZBTB2, RAP1GAP2, PCDHA10, MOB1A, ST8SIA4, OIP5, PLCL1, PARP2, FOXO3B, SMIM17, PTPRK, ATP2B1,
KPNB1, RNF138, ZNRD2, LRRTM4, EDARADD, TRIM16, MTF2, ENG, CPT1A, AMD1, FAM13B, ZNRF3, NHLRC3, FARS2, DNAJC15, TANK, RTN1, TRPM6, COPS7A, HS6ST3, CXXC5, PSMA5, HECTD4, TUBB4B, PKNOX1,
MYORG, BLOC1S5, ZBTB33, TM2D3, PPIL1, SHISA7, GNL1, ELAPOR1, TRRAP, FLYWCH2, PIGO, PPFIA1, RUFY1, TMEM254, TFE3, NIPA1, EIF2A, TSPYL1, HDGFL2, EAF1, BTG1, HK1, OPA1, GFER, ANGEL2,
SLC7A2, ZSCAN25, TMEM132A, ST6GALNAC5, ZNF567, FBXL20, TTBK2, FKBP9, APOO, KLHDC7A, POLQ, SEPTIN4, PCDHGA9, MARCHF9, FBXO44, CEP126, CNTN1, AKIRIN1, LGALS1, PGS1, DENND1B, CPSF2, PNPO, ZNF839, RAPGEF2,
AMN1, CCNA1, CEP95, RAB8B, ARL5A, FHIP1A, ZDHHC7, SPOP, WIPI2, LANCL3, MDN1, LRRC57, KDM2B, EGR3, GPC4, GLCCI1, SLITRK2, MCFD2, CRIPT, EHMT1, HYOU1, MTPN, RBM47, SF3B1, MEGF9,
MEGF10, RRAGD, PEDS1-UBE2V1, CTXN2, DNAJB12, CLUH, PABPC1, FLAD1, PALS2, ZFP36L2, MAPK1, PPT2, STAG1, SCRT1, NCOA5, TAGLN2, NR1D2, ARFGEF3, RNF139, SPG11, NPTX2, CASTOR2, CEP43, FTSJ1, PNPLA4,
AFF1, ADSL, SLC27A4, PRLR, ENSG00000261732, SLC9A3, PLEKHF2, MEIS1, ZKSCAN1, PHPT1, PGM2L1, PAQR8, MTDH, SLC20A1, SLC9A6, ENSG00000288640, BCAS3, ENSG00000272617, PRRC2C, SEPTIN9, ENSG00000261832, VPS13D, SHANK2, DENND11, SLC35A3,
CCDC136, NHLRC2, WDR20, PPP1R9B, TMTC1, BCL2L2-PABPN1, RIGI, MARK2, SLC26A2, ARHGAP8, LLGL1, ADD1, FXYD6, METTL23, GPBP1L1, SET, PDE3A, SIPA1L3, PAFAH1B1, FADS2, SPTAN1, ARHGEF17, LRRC8D, PLCB1, USPL1,
C16orf46, BTAF1, ENSG00000264187, PCNP, DECR1, MYO9B, ERAL1, ZDHHC20, SPOPL, CHD3, PTPN14, HMGCS2, PTPRD, ARID2, WNT3, TENT5C, HOOK3, BRK1, TUFM, ENSG00000250424, RPL7L1, ASPNAT, COPS8, ZNF670-ZNF695, SAV1,
MARCHF7, FRS2, PCDHA3, DCLK1, ASXL3, GREB1L, CRBN, HNRNPDL, FAM76A, SEC22C, CAMTA2, UBXN4, MARK3, RFTN1, EXPH5, ITPR2, CTC1, ITFG1, NHP2, UXS1, ITPR1, NCBP3, LRRN2, CASP3, PLCG1,
FBLN1, ATP1A1, MLLT10, ZDHHC21, KCTD5, RNF220, ANKRD13C, ENSG00000284952, BMP8A, NHEJ1, TAF1, SRPRA, GRM7, KBTBD6, GNB2, PORCN, POU3F2, TIMELESS, NAT10, ZC3H7B, FOCAD, XIRP1, MRTFB, DMTN, KLHL42,
KBTBD2, ZNF710, ATP11B, CACNG2, MFN2, LDAF1, DHX37, DYNC1LI1, KNDC1, DCTN5, LRP11, SH3D19, AHNAK2, PRDX3, MXI1, CRISPLD2, PHC3, AHI1, C19orf47, UNC5D, CDCA7, C14orf132, PSMG2, AAMP, SRCAP,
NECTIN2, MAST4, SIGLEC16, NOL4, TMEM41B, AP1G1, CNNM4, EPHB6, PGLS, NUDT18, ZNF503, BCAM, CA12, BRAF, DNMT3A, SKIC2, APBA1, TOMM34, SUCLG1, TENM3, DDHD2, APRT, FLCN, USP31, NR2C1,
SLC44A1, QRSL1, ENSG00000285991, PRTG, PLCXD3, BZW1, AMER1, TMEM201, BBS2, ZFYVE1, RBM8A, TBC1D19, SELENOT, HNRNPUL1, MYRF, DGKB, KATNAL1, NDRG1, UBE3B, PLEKHA5, PRPF4, CAMK2G, PCIF1, RABL6, NANOS1,
TMEM178B, PRDM1, ALG9, JAGN1, ZSWIM6, YBX2, NRP1, SIK3, KCNJ2, PANK1, ENTPD7, WDR26, MYH6, DLAT, UBR1, URGCP-MRPS24, ATXN1L, ZBTB20, SFN, EZH2, MED12, ABLIM3, SS18, SEC24C, PCDHGA5,
TGFB2, CACNA1A, DCX, CCNT1, CSF1, CRAMP1, TMTC3, EPB41, SOBP, LGALSL, PDGFRA, LAPTM4A, PDE4A, FURIN, PPME1, DDX5, FIGNL1, TMEM9B, PSME3IP1, DNAJB1, PLEKHG1, LPCAT2, RRBP1, SATB2, SLC5A3,
UTP20, CTDSPL, CAPN7, RFX5, MINDY2, ENY2, REV1, CWF19L1, FBXO3, RHOB, SFI1, MAP2K5, PDZD2, ENSG00000284431, DOCK10, BAZ2B, NRGN, CUL4B, GABARAPL2, PGP, PMPCA, SFRP2, PPP6C, STYX, NFIA,
KEAP1, SEMA3C, OSTC, PCDHGC5, RYR2, PCDHAC2, GABRA4, DOCK1, LSM12, RAB6B, TNIK, SLCO1A2, MCTS1, SLC7A7, ENSG00000256861, RNF217, HNRNPA2B1, PLK4, NBAS, FUT9, PCDHGA4, ZBTB37, DENND2B, RAB39B, NAA25,
WDR47, XPO4, KNL1, CA11, ZNF331, DGKH, ALDH1L1, SERAC1, BAP1, CLSTN2, EFHD1, LRRC55, CIC, DERL1, EEF1E1-BLOC1S5, ZNF611, PDHX, KCNF1, SRSF4, PSMD2, TBL3, TMEM39A, SRMS, NEDD8, LRFN5,
ZNF251, PTPRE, PLEKHB1, ENSG00000285816, ZFHX4, IRAG1, MET, MCM3AP, EXOC4, ITSN2, CYCS, TBL1XR1, BTRC, ANK1, ANKH, SH3BP4, SRP68, GPR155, ATP6V1G1, SMARCE1, CDH13, TAB3, SORL1, ING3, NARF,
NHS, WBP11, SDHC, DLG2, GRIN1, B3GALT2, NBEA, RAB10, YPEL2, ATP8B2, HDAC7, OGFOD1, FBXO10, MAGT1, RCAN2, PDE1A, TMEM266, AKAP9, SMARCAD1, DHX30, TACC2, TMEM59, RASL11B, INTS2, PECAM1,
MAPK8IP2, PRKCE, FHDC1, DRD1, RSRC2, CNOT6, BAZ1B, HACD3, ENSG00000250349, WDR77, SPATA13, SENP3-EIF4A1, CLK2, NTRK3, RPH3A, ARPC4-TTLL3, NSUN3, LRRTM2, MRPL16, KDM6A, LOC122455342, PI4KA, WDR46, TIAL1, TOPORS
